coupled
Homo sapiens, Harmonizome dataset GeneRIF Biological Term Annotations

Set type: biological term
Association: gene-biological term associations from literature-supported statements describing functions of genes
Measurement: association by literature curation

Genes (383):
AATF, ABCA4, ABCC4, ABCC5, ACYP2, ADAM10, ADAMTS1, ADAMTS13, ADAMTS15, ADAMTS5, ADAMTS9, ADCYAP1, ADCYAP1R1, ADGRG6, ADH1B, ADRB2, ADRB3, AEBP1, AFP, AKAP5, AKT1, ALKBH3, ALYREF, AMH, ANXA2,
APEX1, APP, APTX, AR, ARF6, ARSA, ASCC3, B2M, BAX, BBC3, BCL11B, BCL2, BCL2L1, BECN1, BRCA1, BRCA2, C3, CACNA1C, CACNA1H, CAMLG, CAPNS1, CASP3, CASR, CCKBR, CCL2,
CCNB1, CCND1, CCNE1, CCR2, CCR5, CD2BP2, CD40, CD74, CDK1, CDK2, CDKN2B-AS1, CEBPB, CFTR, CGA, CHCHD4, CLCN2, CLCN4, CLCN5, CLEC7A, CMKLR1, CNR1, CORT, CREB1, CRYAA, CTNNB1,
CTTN, CX3CR1, CXCL8, CXCL9, CXCR1, CXCR4, CXCR5, CYP3A4, DDIT4, DDX39B, DHX58, DIAPH1, DNMT1, DRD1, DRD2, DSG3, DVL3, E2F1, EGF, EGFR, EIF2A, EIF3G, EIF4A1, EIF4B, EIF4G1,
ELK1, ENTPD1, EP300, EPAS1, EPB41, EPHA3, ERBB4, ESR1, ESRRA, F2R, F2RL2, F3, F8, FBP1, FCGR3A, FCN2, FFAR1, FFAR2, FFAR3, FGR, FHOD1, FLNA, FMO1, FST, FYN,
GABBR1, GALR1, GFAP, GFER, GH1, GH2, GHR, GJA1, GJA5, GJC1, GJD2, GLP1R, GLP2R, GLRA1, GLUL, GNRH1, GNRHR, GP1BA, GPR161, GPR35, GPR55, GPR87, GPRASP1, GRIN1, GRIN2B,
GRK2, GRK5, GRM5, HBA1, HBB, HCRTR1, HES5, HIF1A, HLA-B, HLA-E, HLA-G, HMGB1, HP, HRH1, HSPE1, HTL, HTR6, ICAM1, ID1, IFT27, IGF1, IGF1R, IL10, IL12RB1, IL33,
IL33R, IL6, IL6R, IQGAP1, ITGA2B, ITGAL, ITGB1, ITGB3, ITPR1, KAT8, KCNMA1, KDR, KIF11, KIT, KMT2A, KRAS, LDLR, LEPR, LETM1, LGR5, LHCGR, LMNA, LPAR1, LPXN, LRP1,
LTBR, LTF, MAD1L1, MAD2L1, MAOA, MAPK1, MAPK14, MAPK3, MAPK9, MAPKAPK2, MAVS, MCL1, MEF2C, MGMT, MIR21, MIR377, MMP14, MRGPRX2, MTOR, MUC1, MYC, NABP2, NCF1, NEDD4, NFKB1,
NFKBIA, NHERF1, NHERF2, NISCH, NOD2, NOS2, NPC2, NPW, NR1H3, NRAS, OGG1, OPN4, ORAI1, OVOL1, OVOL2, OVOL3, OXER1, OXT, P2RY1, P2RY12, P2RY4, PAQR6, PAQR9, PARP1, PCNA,
PDCD1, PGR, PHB1, PI4KA, PIK3CG, PIN1, PITX2, PLAUR, PLEKHG5, PLP1, PNCK, PPARD, PPARGC1A, PPIA, PRDM1, PREX1, PRF1, PRKAA1, PRKAA2, PRKAR1A, PRKDC, PRMT3, PRNP, PRPF6, PRSS8,
PSAP, PSMG3, PTGDR, PTGER1, PTGER4, PTGES, PTGS1, PTGS2, PTH1R, PTH2R, PTK7, PTPN11, PTPRC, PYCARD, RAB10, RAD51, RARRES1, RBL2, RELA, RGS2, RHAG, RHOA, RNF20, RNF40, ROCK1,
RPS6KB1, RRM2, RTN1, RXFP1, RXFP3, RYR1, SCD, SCN5A, SCRIB, SDC1, SEC24C, SETMAR, SHOX, SIRT3, SKAP1, SLC12A1, SLC1A1, SLC1A2, SLC1A4, SLC26A6, SLC46A1, SLC6A4, SLC9A1, SMN1, SMPD1,
SNCA, SNCB, SNX1, SOD1, SOD2, SP1, SPARC, SPAST, SPHK1, SPINT1, SPP1, SPRR1B, SRSF2, SSB, SST, ST14, STAB1, STAT3, STIM1, STX3, STXBP2, TERC, TERT, TF, TFAP2A,
TFPI, TGFB1, TGFBR2, THOC1, THOC2, THOC3, TIMP3, TJP1, TM2D1, TMED10, TNF, TNFSF10, TNFSF13B, TNFSF14, TNNC1, TNNI3, TP53, TPI1, TRPC3, TRPC5, TRPC6, TTR, UBE2I, UCK1, UGT1A1,
UXS1, VAV1, VCAN, VEGFA, VIP, VWF, XBP1, YBX1
